Gene set: Tolbutamide
Species: Homo sapiens
Database: Harmonizome dataset CTD Gene-Chemical Interactions
Description: An N-sulfonylurea that consists of 1-butylurea having a tosyl group attached at the 3-position. (Chemical Entities of Biological Interest Ontology, CHEBI_27999)
Link: http://ctdbase.org/detail.go?type=chem&acc=D014044
Set type: chemical
Association: gene-chemical associations by manual literature curation
Measurement: association by literature curation

Genes (18):
- ABCC8 (ATP binding cassette subfamily C member 8)
- ALB (albumin)
- CCND1 (cyclin D1)
- CCND3 (cyclin D3)
- CDKN1A (cyclin dependent kinase inhibitor 1A)
- CDKN1B (cyclin dependent kinase inhibitor 1B)
- CYP2C19 (cytochrome P450 family 2 subfamily C member 19)
- CYP2C8 (cytochrome P450 family 2 subfamily C member 8)
- CYP2C9 (cytochrome P450 family 2 subfamily C member 9)
- GCG (glucagon)
- GJA1 (gap junction protein alpha 1)
- HK1 (hexokinase 1)
- INS (insulin)
- KCNJ11 (potassium inwardly rectifying channel subfamily J member 11)
- MKI67 (marker of proliferation Ki-67)
- RB1 (RB transcriptional corepressor 1)
- SLC2A1 (solute carrier family 2 member 1)
- UGDH (UDP-glucose 6-dehydrogenase)
